Organism: Bos taurus
Source: Gene Ontology annotations
Aspect: molecular function
Evidence codes: IBA biological aspect of ancestor; IEA electronic annotation; ISS sequence or structural similarity

Genes annotated directly (5):
- RAD23A (RAD23 homolog A, nucleotide excision repair protein): enables, ISS
- RAD23B (RAD23 homolog B, nucleotide excision repair protein): enables, ISS
- KDM7A (lysine demethylase 7A): enables, IEA
- KDM1A (lysine demethylase 1A): enables, IEA
- RSBN1 (round spermatid basic protein 1): enables, IBA; IEA

GO term: histone H4K20 demethylase activity
Catalysis of the removal of the methyl group from a modified lysine residue at position 20 of the histone H4 protein. This is a dioxygenase reaction that is dependent on Fe(II) and 2-oxoglutarate.
Identifier: GO:0035575
Synonyms: histone demethylase activity (H4-K20 specific); histone demethylase activity (H4K20-specific); histone H4-K20 demethylase activity; histone H4-methyl-lysine-20 demethylase activity; histone H4K20me demethylase activity
Parent terms: is a 2-oxoglutarate-dependent dioxygenase activity; is a histone H4 demethylase activity
